Organism: Caenorhabditis elegans
Source: Alliance of Genome Resources disease annotations
Evidence codes: IEA electronic annotation

Associated genes (1):
- F28C6.8 (Phosphatidylglycerophosphatase and protein-tyrosine phosphatase 1): implicated via orthology, IEA based on PTPMT1 (Hsa)

Disease: neurodevelopmental disorder with ataxia and brain abnormalities
A mitochondrial metabolism disease characterized by developmental delay, microcephaly, facial dysmorphism, epilepsy, spasticity, cerebellar ataxia and nystagmus, sensorineural hearing loss, optic atrophy, and bulbar dysfunction with neonatal/infantile onset that has material basis in homozygous mutation in the PTPMT1 gene on chromosome 11p11.
Identifier: DOID:0070808
Synonyms: NEDAXBA
Parent terms: is a autosomal recessive disease; is a microcephaly; is a epilepsy; is a mitochondrial metabolism disease; is a Facies; is a Neurodevelopmental Disorders; is a Ataxia
